# upper dorsal lateral hypothalamic area

Organism: Mus musculus
Source: Enrichr library Allen Brain Atlas
Set type: genes expressed above or below the brain average in a brain structure
Resource: http://www.brain-map.org/

Up-regulated or higher (301):
Plp1, Svopl, Adcy10, Pacs2, SLC22A24, Aldh3b1, Pmch, Il36g, Kcnh6, Cdh23, Sgk2, Pcdha1, Gpr82, Ucn3, Grpel2, Igfals, Slc3a1, Rnase13, Nudt7, Plekhg1, Arhgap24, Dlx6, Qki, Lpar1, Magel2,
Bicdl2, Sox10, Casp6, Mog, Clca2, Pate2, Tmbim6, Kprp, Dhx30, Esyt3, Klhl5, Faim, Galnt6, Htra4, Adamts13, Plekhh1, Gpx3, Fah, Spem1, Ap4m1, Higd1c, Klhl25, Wipi1, Araf, Frmd8,
Nenf, Esr1, Gjc3, Scn5a, Marchf3, Aspa, Mttp, Otud7b, Fmo2, Abhd12b, Tlr3, Sema3c, Vangl1, Tspan2, Prr5l, Spats2l, Aldoc, Csad, Gamt, Vegfc, Ereg, Sebox, C11ORF94, Acer3, Lmbr1,
Mis12, H2aj, Krt27, Cenpl, Evi2a, Prss42, Cdc42ep2, Alg8, Mag, Papss2, Has2, Ttyh2, Mtrr, C19ORF38, Tmcc1, Itga1, Or4k1, Mri1, Sox18, Gsn, Cd44, Limk1, Ankrd22, Iffo2, S100g,
Ankrd2, Gemin5, Fhdc1, Bmper, Pax6, Tmprss11d, Gdf2, Hcrt, Sema6a, Poglut2, Kdm4d, Eml6, C4ORF26, Secisbp2l, Lrat, Peg10, Nusap1, Col22a1, Trp73, Ldoc1, Rab3d, Gna12, Hhipl1, C6ORF15, Sytl4,
Cog2, Slc12a4, Trim59, Rab31, Or1n2, Vat1, Rps15, Mrps16, Cd200r1, C6ORF201, Fabp4, Nmur1, Trim42, Armc2, Ncaph, Mrpl52, Slc11a1, Ddah1, Lef1, Gltp, OR7C1, Lancl3, Nubpl, Irak3, Ecel1,
Golga7, Lim2, Tm7sf2, Plec, Aatk, Fezf1, Unc5b, Cntn2, Ankrd42, Pgm5, Dpt, Syde1, Ndrg1, Aqp5, Cxcr4, Vmo1, Rhoh, Plekha2, Bach2, Eef2kmt, Fa2h, C4ORF47, Tiparp, Rab33b, Tmeff2,
Cldnd2, Abca9, Sema4d, Clic4, Galr1, Mthfd2l, Cd5, Or4m1, Tacr3, C12ORF10, Amdhd1, Rcn1, Laptm5, B3galnt1, Npc2, Coch, Tnnt1, Senp8, Csrp1, Syce1, Olig1, Cdh4, Opalin, Slc10a4, Trh,
Hs2st1, Tecta, Fam76b, Mfng, Rasgrp4, Sh3d19, F2rl1, Prss41, Akr1b10, Rassf6, Fign, Ero1b, Cmtm5, Socs6, Itgb4, Zxdc, Ramp3, Cyth2, Or10v1, ZNF408, Gnaz, Hepacam, TP63, Tbc1d22a, Nup210l,
Gatm, Prss46, Dynlt5, Fli1, Ccdc42, Creb5, Wdfy4, Ppp1r14a, Trhr, Ngfr, Qdpr, Mrpl46, Samd5, Nid2, Cpa3, Nat8, Bcl2l15, Hmgcll1, Ghrl, Tnf, Epo, Isl1, Crisp2, Slc23a1, Gpr101,
Wnt3a, Nkain2, Tdrd3, Trpm1, Stard9, Slc22a15, Mybph, Abcc2, Tdrd5, Ezr, Tigd2, Cldn11, Sowahd, Zfp641, Cd9, Gad2, Plekhb1, Syt6, Ntrk1, Map2k6, Mobp, Gjc1, Tcf21, Cryab, Emx2,
Ufsp1, Tbc1d16, Zswim1, Sap30bp, Rps21, Adamts4, Mcam, Rai14, Enpp6, C2cd3, Fam151b, Wfdc5, Otop3, Vash2, Arhgap23, Gpx1, Tac2, DAZ2, Evx2, Alk, Or4k2, Slc44a1, Rnf180, Ube2h, Slc12a2,
Ergic2

Down-regulated or lower (300):
Hlf, Adamts12, Pilra, Nadk, Fsip2, Dnase1l1, Lyst, Ccdc28b, Nr1d1, Brca1, Hmbs, Gfral, Rock1, Gata3, Tbx10, Chm, Cd300lg, Sowahb, Zfp64, Spry1, Osbpl1a, Intu, Pikfyve, Barx2, Metap1,
Ddx10, Klrb1, Myb, Slc7a13, Syt5, Saxo2, Lztfl1, Naa15, Rad50, Pcbd2, Hipk3, Zdhhc1, KIAA2026, Chd2, Farsa, Lrrc52, Ca5b, Hdac4, Slc22a2, Sema4c, Prdm10, Rtn4ip1, Sec11a, Dram1, Slc16a5,
Pcdha2, Dnaaf5, Crnkl1, Tada2b, Arrdc2, Brd7, Irgc, Garin5a, Clnk, Ptrh2, Serpini2, Cfap251, Zdhhc16, Dusp4, Sh3gl1, Or52b2, Tle2, Nup98, Vit, Qtrt1, C2ORF61, Tmem117, Pcdhb5, Akr1d1, Cspp1,
Slc38a7, Tyw3, Srd5a1, Jaml, Ak8, Etfb, Fmr1, Ppp1r3d, Bcl10, P3h1, Clec11a, Ccar1, Spaca7, Marchf4, TNFRSF10A, Dpm2, Prph2, Usp21, Tbc1d8b, Socs3, Slc17a4, Ephb3, Fzd2, Lamtor3, Mysm1,
Suox, Psmf1, Oxa1l, Exoc4, Ythdf2, Myadm, Mbd4, Aard, Smoc2, Ccdc15, Dand5, Brca2, Sfrp1, Utp3, Tmprss11f, Gpr179, Nsd3, Tor2a, Aldh7a1, Serac1, Zfp865, Dnaaf10, Cd3g, Kat8, Wfikkn1,
Klhl34, Septin5, C5ORF63, Timd4, Zfp367, Ints11, Cebpg, Slc38a12, Pcdhgb1, Hecw1, Exoc5, Cep55, Zmym4, Zkscan6, Fut4, Zfp652, Rabgap1, C11ORF70, Bin3, Cept1, Cnga4, Tmem67, Fpgt, Ccndbp1, Plk5,
Pex26, Greb1l, Tulp3, Nop58, Slc16a9, Cfp, C11ORF84, Fastkd5, Cog4, Ahctf1, Eif3k, Tubgcp4, Cstf1, Sh2d4b, Gtpbp6, Rbm15, Pex11b, Hyls1, Ccdc97, Rfx1, Hacd1, Chmp2b, Fam8a1, Ncf4, Pak1ip1,
Hao2, Pkd1l2, Utp4, Uap1l1, Tmem44, B3gnt7, Blzf1, Bmal1, Fundc1, Slc9a3, Glce, Fth1, Spef1, Ints5, Ss18, Trmt11, Apcs, Nipal1, Nfam1, Yipf2, Atp7b, Xtbd1, Dsg3, Glt1d1, Ift54,
Dpp8, Rab20, Tbc1d23, Casp8, Ramp2, Dgke, Ccdc90b, Zbtb24, Clec5a, Fcho2, Dlgap5, Ccdc57, Wnt7a, Sntb2, Map7d3, CYP4F2, Fam174a, Prdm5, Casp2, Abca6, Mcm3, Rad1, Layn, Acat2, Sucnr1,
Prr23a1, Fancc, Dennd3, Nufip1, Neurl1a, Slc5a1, Asb5, Pou2f3, Pnma5, Chek2, Jam2, Suds3, Wwp2, Foxn4, Dpp3, Edem1, Kcnmb1, Sh3pxd2a, Nrg4, Srd5a3, Med1, Sgo2a, Dapp1, Gimap4, Zc3h12c,
Vps26b, Mbd2, Vax2, Phf7, Yars2, Dcx, Anks3, Nubp2, Slc35d1, Tmem150c, Mxd1, Fgf23, Tubd1, Tspyl5, Cnot4, Col5a3, Map2k2, Dao, Foxk2, Sprr1a, Kcnq4, Brcc3, Kdm6a, Il1r2, Tekt4,
Ccdc83, C20ORF196, Ocel1, Ltc4s, Cxcr2, Mlf1, Gpr180, Mccc1, Ankrd17, Ppp4r3b, Qprt, Uck1, Slc61a1, Pcdhac1, Minpp1, Pfn1, Rem1, Sec24a, Susd2, Pgc, Polr3a, Scap, Trim10, Amt, Gpr87
